iModulon: 42 iModulon
Species: Methylotuvimicrobium buryatense 5GB1
Database: iModulonDB, dataset modulome
Category: Uncharacterized
Method: independent component analysis of an RNA expression compendium
Expression variance explained: 0.29%

Member genes:
- EQU24_RS00175: hypothetical protein [Replication, recombination and repair]
- lexA (EQU24_RS01385): transcriptional repressor LexA [Transcription]
- cydX (EQU24_RS01760): cytochrome bd-I oxidase subunit CydX [Function unknown]
- EQU24_RS07995: IS3 family transposase [Replication, recombination and repair]
- EQU24_RS08710: hypothetical protein
- EQU24_RS10630: hypothetical protein
- EQU24_RS10960: hypothetical protein
- cas2 (EQU24_RS12140): CRISPR-associated endonuclease Cas2 [Replication, recombination and repair]
- EQU24_RS14750: DUF883 family protein [Function unknown]
- EQU24_RS14765: hypothetical protein [Function unknown]
- EQU24_RS16555: hypothetical protein
- EQU24_RS17665: IS4 family transposase [Replication, recombination and repair]
- EQU24_RS18430: IS4 family transposase [Replication, recombination and repair]
- EQU24_RS19095: hypothetical protein
- EQU24_RS19915: hypothetical protein
- EQU24_RS20320: DUF2442 domain-containing protein [Function unknown]
- EQU24_RS20610: ISAs1 family transposase [Replication, recombination and repair]
